Category: ECM Regulators
Species: Homo sapiens
Database: Matrisome Project master list (Naba et al. 2012, PMID:22159717)
Parent terms: is a Matrisome-associated

Members (238):
CELA3B, CST9L, CTSA, CTSC, SERPINA3, PLOD2, ADAMTS16, ADAMTS14, HYAL2, MMP1, CST1, ADAMTS1, SERPINB13, TGM1, ADAMTSL5, ADAM12, F12, HTRA1, HYAL3, PAMR1, SLPI, PLAT, ADAM7, SERPINA6, ADAMTS13,
SERPINB1, P4HA3, CELA2B, ADAMTS19, ST14, MASP2, ADAMTS17, CTSB, SERPINA4, SERPINA5, CELA3A, F9, PCSK5, F10, SERPINB5, ADAMTS6, P3H1, SERPINA11, ITIH3, CTSH, CELA2A, EGLN1, CTSE, NGLY1, BMP1,
MMP9, ADAM19, MMP11, ADAM33, MMP21, ADAM28, HABP2, ASTL, ADAMTS5, MMP20, OGFOD2, SERPINB4, ADAMTS4, AMBP, MEP1B, HYAL4, CD109, MMP2, HYAL1, TMPRSS15, TGM2, PRSS2, CTSW, CELA1, EGLN3,
SERPINH1, AGT, SERPINA12, PRSS3, PLG, HRG, CTSD, TLL1, TGM7, FAM20B, SERPINA1, A2ML1, MMP25, MMP15, TGM3, ADAM23, KY, ADAM30, ADAMTSL4, CPAMD8, SULF2, F2, ADAMTS15, ADAM10, TLL2,
PI3, CST3, ADAM11, CSTB, PRSS12, MEP1A, CTSG, MMP3, CTSO, CTSK, ADAM18, CST2, HTRA3, ADAM8, LOXL4, PZP, ADAMTS9, CST4, F13B, SPAM1, MASP1, FAM20A, ADAMTS20, KAZALD1, SERPINB7,
P4HTM, ADAMTS18, ADAMTSL1, HMSD, C17orf58, PLOD3, CST5, SERPINI1, ITIH1, SERPINI2, PRSS1, F13A1, LOXL2, SERPINB11, TGM5, CST8, ADAMTS8, ITIH5, SERPINE2, MMP8, SERPINB12, KNG1, ADAMTS2, CTSS, SERPIND1,
ADAMTSL3, ADAMTS7, ELANE, ADAMTS12, ADAMTS10, MMP16, LOXL3, SERPINA2, CTSL, LOXL1, MMP17, ITIH6, CST7, PAPPA, ADAMDEC1, ADAM21, MMP13, SERPINB8, HTRA4, ADAM17, F7, CSTA, SERPINB10, P3H3, CTSF,
TIMP2, TGM4, MMP14, CST11, MMP12, HPSE, SERPINA7, ITIH2, A2M, LOX, ADAM9, MMP7, TGM6, PLAU, CPN2, P3H2, PAPPA2, HPSE2, LPA, ADAM32, TIMP1, OGFOD1, MMP26, SERPINB6, MMP28,
CST9, EGLN2, SULF1, P4HA2, SERPINB2, ITIH4, ADAMTSL2, ADAM2, ADAM20, CSTL1, MMP19, FAM20C, P4HA1, TIMP4, ADAM15, TIMP3, SERPINB3, MMP23B, MMP24, SERPINF1, CTSZ, MMP27, SERPINA9, CST6, SERPINC1,
MMP10, SERPINF2, SERPING1, ADAM22, SERPINE1, CTSV, SERPINB9, PLOD1, ADAM29, SERPINA10, PCSK6, ADAMTS3, SERPINE3
